GO term: negative regulation of stress fiber assembly
Species: Sus scrofa
Database: Gene Ontology annotations
Description: Any process that stops, prevents, or reduces the frequency, rate or extent of the assembly a stress fiber, a bundle of microfilaments and other proteins found in fibroblasts.
Identifier: GO:0051497
Synonyms: down-regulation of stress fiber formation
Parent terms: is a negative regulation of actin filament bundle assembly; is a regulation of stress fiber assembly
Regulates: negatively regulates stress fiber assembly
Aspect: biological process
Evidence codes: IBA biological aspect of ancestor; IEA electronic annotation; ISS sequence or structural similarity

Genes annotated directly (4):
- ARHGAP28 (Rho GTPase activating protein 28): involved in, IBA
- RHPN1 (rhophilin Rho GTPase binding protein 1): involved in, IBA
- RHPN2 (rhophilin Rho GTPase binding protein 2): involved in, IBA
- TACSTD2 (tumor associated calcium signal transducer 2): involved in, ISS

Genes annotated directly: involved in, IEA (10):
PAK2, ARHGEF18, F11R, PHLDB2, DLC1, WAS, CGNL1, WASF2, PIK3R1, ARAP1
